Organism: Mus musculus
Source: Enrichr library MGI Mammalian Phenotype Level 4 2024
Set type: genes associated with a phenotype
Resource: http://www.informatics.jax.org/

Genes (20):
Uchl1, Pou4f1, Prkn, Lgals3, Htra2, Clcn1, Qki, Il6, Hgs, Fezf2, Espn, Pcca, Snrpn, Park7, Scyl1, Cdh23, Aff1, Hoxd10, Cacna2d2, Chd7

Gene set: Abnormal Stationary Movement MP:0001388
